Phenotype: sensory neuron axon guidance
Species: Danio rerio
Database: ZFIN single-gene phenotypes, by affected structure or process
Description: The process in which the migration of an axon growth cone of a sensory neuron is directed to a specific target site in response to a combination of attractive and repulsive cues. A sensory neuron is an afferent neuron conveying sensory impulses.
Identifier: GO:0097374
Parent terms: is a axon guidance
Aspect: biological process

Genes whose perturbation gives this phenotype (3):
- ptprfb (protein tyrosine phosphatase receptor type Fb): (disrupted) la203Tg; zf154Tg + MO2-ptprfb ZDB-PUB-120215-14
- ptprfa (protein tyrosine phosphatase receptor type Fa): (disrupted) la203Tg; zf154Tg + MO1-ptprfa + MO2-ptprfa ZDB-PUB-120215-14
- ext2 (exostosin glycosyltransferase 2): (disrupted) ext2<to273b/to273b>; la203Tg; zf154Tg ZDB-PUB-120215-14
